Organism: Mus musculus
Source: Alliance of Genome Resources curated wild-type expression
Aspect: anatomical structure
Further genes annotated only to more specific terms: 3680

Genes expressed here (5):
- Actg1 (actin, gamma, cytoplasmic 1): (TS02, western) PMID:21778137
- Il1a (interleukin 1 alpha): (TS03, RT-PCR) PMID:15232066; (TS04, RT-PCR) PMID:15232066
- Npm2 (nucleophosmin/nucleoplasmin 2): (TS03, RT-PCR) PMID:17044029
- Gclc (glutamate-cysteine ligase, catalytic subunit): (TS04, RT-PCR) PMID:11032771; (TS04, western) PMID:11032771
- Actb (actin, beta): (TS02, western) PMID:21778137

Structure: early conceptus
Identifier: EMAPA:36473
Parent terms: is a conceptus
Child terms with annotated genes: early embryo (893); 1-cell stage conceptus (958); 2-cell stage conceptus (1630); morula-stage conceptus (1251); blastocyst-stage conceptus (2424); 4-8 cell stage conceptus (1530); egg cylinder (2172)
